Organism: Drosophila melanogaster
Source: FlyBase phenotype annotations (phenotypic class, or the anatomical structure affected)

Genes whose perturbation gives this phenotype (2):
- alpha-Cat (alpha Catenin): α-Cat<13> PMID:27831494; α-Cat<2049> PMID:27831494; α-Cat<1> PMID:27831494; 1 more
- tkv (thickveins): tkv<Q253D.UAS.cNb> PMID:17034783

Phenotype: apoptotic amnioserosa
Amnioserosa following dorsal closure (Reed et al., 2004). It initially invaginates to form a tube with its perimeter cells aligning on the dorsal side of the tube, beneath the dorsal midline of the embryo (Reed et al., 2004). Individual cells dissociate from the tube and are engulfed by hemocytes, dying by anoikis (Reed et al., 2004).
Identifier: FBbt:00005556
Parent terms: is a extraembryonic structure; is a dorsal ectoderm derivative; part of dorsal closure embryo
